microRNA set: poly-N-acetyllactosamine biosynthetic process (GO:0030311)
Species: Homo sapiens
Database: miEAA, GO Annotations indirect mature

microRNAs (36):
hsa-let-7f-5p hsa-miR-1-3p hsa-miR-103a-3p hsa-miR-107 hsa-miR-10a-3p hsa-miR-124-3p hsa-miR-1248 hsa-miR-1299 hsa-miR-15a-5p hsa-miR-15b-5p hsa-miR-16-5p hsa-miR-183-5p hsa-miR-195-5p hsa-miR-24-3p hsa-miR-2467-5p hsa-miR-335-5p hsa-miR-3919 hsa-miR-424-5p hsa-miR-4699-3p hsa-miR-4756-3p hsa-miR-4782-5p hsa-miR-497-5p hsa-miR-516b-5p hsa-miR-5583-3p hsa-miR-568
hsa-miR-5706 hsa-miR-590-3p hsa-miR-6128 hsa-miR-643 hsa-miR-6758-5p hsa-miR-6792-5p hsa-miR-6838-5p hsa-miR-6856-5p hsa-miR-875-3p hsa-miR-888-5p hsa-miR-95-5p
